GO0008333 endosome to lysosome transport
Homo sapiens, miEAA, miRWalk GO mature

microRNAs (43):
hsa-let-7b-5p hsa-miR-1-3p hsa-miR-103a-3p hsa-miR-124-3p hsa-miR-125b-5p hsa-miR-130b-3p hsa-miR-149-5p hsa-miR-155-5p hsa-miR-16-5p hsa-miR-17-5p hsa-miR-181a-3p hsa-miR-181a-5p hsa-miR-181b-5p hsa-miR-181c-5p hsa-miR-181d-5p hsa-miR-186-5p hsa-miR-192-5p hsa-miR-193b-3p hsa-miR-204-5p hsa-miR-20a-5p hsa-miR-21-5p hsa-miR-215-5p hsa-miR-221-3p hsa-miR-222-3p hsa-miR-223-3p
hsa-miR-26b-5p hsa-miR-30a-5p hsa-miR-30c-5p hsa-miR-324-3p hsa-miR-331-3p hsa-miR-335-5p hsa-miR-33a-5p hsa-miR-34a-5p hsa-miR-421 hsa-miR-455-3p hsa-miR-484 hsa-miR-615-3p hsa-miR-744-5p hsa-miR-760 hsa-miR-9-5p hsa-miR-92a-3p hsa-miR-93-5p hsa-miR-96-5p
